Organism: Homo sapiens
Source: Harmonizome dataset HMDB Metabolites of Enzymes
Set type: metabolite
Association: protein-metabolite associations by manual literature curation
Measurement: association by literature curation

Genes (34):
- APOA1 (apolipoprotein A1)
- APOA4 (apolipoprotein A4)
- APOA5 (apolipoprotein A5)
- APOB (apolipoprotein B)
- APOC3 (apolipoprotein C3)
- APOE (apolipoprotein E)
- CD36 (CD36 molecule (CD36 blood group))
- CEL (carboxyl ester lipase)
- CES1 (carboxylesterase 1)
- CETP (cholesteryl ester transfer protein)
- CPT1A (carnitine palmitoyltransferase 1A)
- CPT1B (carnitine palmitoyltransferase 1B)
- CPT2 (carnitine palmitoyltransferase 2)
- DGAT1 (diacylglycerol O-acyltransferase 1)
- DGAT2 (diacylglycerol O-acyltransferase 2)
- LIPA (lipase A, lysosomal acid type)
- LIPC (lipase C, hepatic type)
- LIPE (lipase E, hormone sensitive type)
- LIPF (lipase F, gastric type)
- LIPG (lipase G, endothelial type)
- LPL (lipoprotein lipase)
- MGLL (monoglyceride lipase)
- MOGAT1 (monoacylglycerol O-acyltransferase 1)
- MOGAT2 (monoacylglycerol O-acyltransferase 2)
- MOGAT3 (monoacylglycerol O-acyltransferase 3)
- MTTP (microsomal triglyceride transfer protein)
- P4HB (prolyl 4-hydroxylase subunit beta)
- PLB1 (phospholipase B1)
- PNLIP (pancreatic lipase)
- PNLIPRP1 (pancreatic lipase related protein 1)
- PNLIPRP2 (pancreatic lipase related protein 2 (gene/pseudogene))
- PNPLA3 (patatin like domain 3, 1-acylglycerol-3-phosphate O-acyltransferase)
- PNPLA4 (patatin like domain 4, phospholipase and triacylglycerol lipase)
- SLC27A1 (solute carrier family 27 member 1)

Gene list: TG(18:2(9Z,12Z)/22:6(4Z,7Z,10Z,13Z,16Z,19Z)/22:5(7Z,10Z,13Z,16Z,19Z))
Link: http://www.hmdb.ca/metabolites/HMDB52828
